# ZNF860 (zinc finger protein 860)

Organism: Homo sapiens
Source: ChEA3 tissue library, urinary
Content: genes co-expressed with the factor in samples of this tissue

Co-expressed genes (300):
PA2G4P4, GNRHR, RPL23AP18, RP11-815J4.6, ENPP7P10, CPO, RP11-553K23.2, NT5C1B, TLCD4-RWDD3, CIMIP6, RP11-755J8.1, SUGT1P2, ALG1L2, RMDN2, CH17-478G19.2, CH17-385C13.2, RPL23AP32, ANKRD20A17P, HSD3BP5, LINC03124, TMED11P, FTCDNL1, RP11-550I24.3, RP5-875O13.7, PRSS44P,
STPG2, XX-CR54.1, AC007283.4, ERICH2, RP13-512J5.1, RP11-495P10.10, ENPP7P2, EXO5, HSD3BP4, PLGLB2, RP11-1223D19.1, HNRNPCP2, RP11-74C1.2, SEC22B, NLRP11, RP11-894J14.5, RP11-453E17.3, RP11-353N4.5, DIRC3, KCNJ13, STON1-GTF2A1L, TNNI3K, SEPTIN14P19, AMY1A, IFT70A,
AC093616.4, RP11-456N14.6, PLGLB1, ZP3RP, C3orf86P, CYP2U1, AC092798.2, RP11-496H1.1, RPL23AP34, RPL7L1P1, KRT18P57, ZNF718, RP11-340E6.1, AC245100.1, RP11-335G20.7, PPIEL, AC007326.1, IFT70B, PDE4DIPP4, GXYLT1P4, FMO2, ERMAP, RPS21P4, LYPD8, RP11-346M5.1,
RP11-494K3.2, KIF9, AC092835.2, NDUFAF4P3, FAM91A3P, BP-21264C1.1, AC108938.5, ZNF80, RP11-576N17.2, RP11-641C17.3, AMY1B, FAM86EP, FAM184B, MRPL35, GJA9, DNAJC27, AC241377.1, NPHP3-ACAD11, RP11-141C7.5, RPL23AP25, BEST4, TYW3, MOB1A, RP4-631H13.6, INTS12,
RP11-480I12.9, RPSAP21, RP5-1173I20.1, GCSHP3, AC010980.2, BP-2189O9.2, C3orf38, DPPA2P3, RP3-465N24.5, AC093642.5, PRR13P1, GCSHP5, CD101, RPL23AP17, TMEM128, ARMH1, C3orf85, RP11-345P4.6, TSNAX-DISC1, GHRL, EIF2AK3, RP11-507M3.1, TUBA4B, ULK4, BRINP3,
SLC9C2, FTH1P8, LMLN, SNX18P26, HNRNPA1P68, RP11-134G8.6, SKINT1L, ACYP2, NPM1P23, GPN1, LRRC37A15P, CCDC148, SEC16B, RP11-113C12.4, RP11-429P3.2, LDC1P, PFN1P8, MMAA, RP11-6L6.2, HMGB1P35, OSGEPL1, TMF1, RP11-458D21.5, RP11-43F13.1, AC073464.11,
TPRG1, AC012501.3, AC007875.2, CR848007.2, RP11-141C7.2, RPL23AP49, TAFA1, RGPD4, PHB1P12, LRRC77P, RP11-84A14.6, RP11-435F17.3, RPL32P9, HNRNPA1P57, CREB1, OR2C3, RP11-481N16.1, PPP1R2, SNRPCP3, AC008280.3, GJA5, HMGB1P3, AC007272.3, RPL23AP53, RP4-635A23.4,
RP11-218C23.1, SYT14P1, COL6A4P2, EHBP1, INHCAP, RPL23AP87, STPG4, RAB28, SP140, BBS12, OR7E47P, CEP164P1, LRRC7, AC144568.4, DYNLT5, ACBD3, RP4-665N4.4, FAM86HP, FTH1P20, RP11-360D2.1, RP11-848G14.2, RP11-119D9.4, ZNF137P, WASHC2EP, SRD5A2,
AC016577.1, PFN1P4, RP5-875O13.6, PFN1P6, FAM86JP, CALR4P, AC068279.3, RP11-303G3.6, NPPA, IFNWP19, RP11-453E17.4, FAM228A, GCA, RP11-1223D19.2, FAM91A1, LAMTOR5P1, RP11-274B21.13, CCDC192, RP11-403I13.9, CTD-2207L17.1, PTCHD3P1, LINC00674, KIAA0040, DUSP19, ST13P15,
BP-2171C21.2, RP11-15B24.5, RP5-1065J22.4, GPR79P, ERICH6, AC018804.6, HMGN2P28, CACNA2D3, ZBTB45P1, MIPEPP3, RP11-618P13.1, RP4-614O4.11, SCN9A, ERVMER34-1, RP11-55J15.2, TSTD3P, CTD-2313N18.7, PFN1P3, DEFB109D, AC016582.2, RP11-508N22.9, TRGV1, RP11-505K9.4, TEX12, BMS1P4,
STRIP1, REP15, PPP1R2P1, MRPL35P3, LGALS9DP, ANTXRLP1, ZNF705EP, SIGLEC22P, RP11-33B1.1, RP11-4K3__A.3, RP11-77K12.5, SPTLC1P1, H3P4, CTD-2285G11.1, IGHE, RBBP4P1, AP002884.2, RP11-382B18.5, RP11-403P17.5, WASHC2FP, RP5-937E21.8, ANOS2P, TRGV2, RP11-403F21.4, AC006548.19,
OR52H2P, RP11-402G3.5, ADAM20P1, TMEM62, FAM187B2P, RP11-236F9.2, RP11-369J21.13, RP11-697N18.3, HCG27, RP11-390G14.1, RP11-343C2.9, SCN3A, RP1-206D15.5, RP11-166N6.3, PGBD4P3, RP11-402G3.3, SUGT1P1, DNAAF4, BMS1P17, MICE, AC023908.1, RP11-184J23.2, XX-FW81066F1.2, NDUFB4P1, HSPA8P19
